Gene set: PMC10076948-noac212 Suppl Supplementary material.docx-0-MAP2K1 MEK1 MAP2K1
Species: Homo sapiens
Database: Enrichr library Rummagene kinases
Study: PMC10076948
Set type: gene sets mined from supplementary tables of open-access papers
Resource: https://rummagene.com/

Genes (21):
MAP3K3, MDM2, MDM4, MITF, MLH1, MMP8, NF1, NF2, NOTCH1, NOTCH2, NRAS, NTRK1, PDGFRA, PDGFRB, PIK3CA, PIK3CB, PPP6C, PRC1, PRDM1, PRDM2, PREX1
